Gene list: sensory perception of bitter taste (GO:0050913)
Species: Caenorhabditis elegans
Database: WormEnrichr library GO Biological Process GeneRIF Predicted zscore
Set type: genes predicted for the term from their co-expression with genes already linked to it

Genes (200):
aat-5, abts-3, aex-3, aexr-3, amt-3, arcp-1, arrd-17, atln-2, bug-1, C03H5.6, cab-1, cah-6, cal-4, ccb-1, cdka-1, cest-19, cha-1, cho-1, ckr-2, clh-2, clip-1, cpna-4, cpna-5, cpx-2, daf-37,
daf-5, dgk-1, dgk-3, dgk-5, DH11.5, dmsr-1, dmsr-8, dop-1, dop-2, dop-5, drn-1, dyn-1, eat-4, egl-10, egl-2, egl-21, egl-8, exp-2, F10E7.9, F19C6.3, F20A1.4, F20D6.8, F21D12.3, F28E10.1, F32B5.7,
F46B6.9, F54C9.7, F54G2.1, F58H1.7, fbxa-152, flp-1, flp-7, frm-8, frpr-18, frpr-9, gar-1, gar-2, gbb-1, gbb-2, glb-17, glb-24, glb-25, glc-3, gpa-2, gpa-3, gpa-7, gpcp-1, grk-2, H01G02.3, H10E21.5,
ida-1, ilcr-1, irld-2, jip-1, jnk-1, K09E9.4, kcc-2, kcnl-1, kin-1, klu-1, klu-2, kvs-3, lec-3, lev-10, lgc-39, lgc-46, lgc-50, lgc-56, lin-14, madd-4, marc-5, mec-1, mfsd-6, mgl-2, mgl-3,
mpz-1, nanp-1, nca-2, ncx-4, nep-11, nep-21, nep-26, nhr-157, nhr-6, nlp-1, nlp-13, nlp-14, nlp-18, nlp-55, nlp-8, npr-16, npr-2, npr-3, npr-7, nrsn-1, nrx-1, nssp-60, nssp-70, odr-3, olrn-1,
pde-1, pde-3, pde-4, pdf-1, pdfr-1, pghm-1, pitp-1, plc-1, pll-1, prhg-1, ptl-1, qui-1, R10F2.5, rab-3, rbf-1, rga-6, rgs-6, rimb-1, rpy-1, sbt-1, scd-2, seb-3, shl-1, sipa-1, slo-2,
snt-1, snt-3, snt-4, srsy-2, ssr-2, sta-1, sue-1, sul-2, syd-1, T07F12.4, T12A7.2, T28D6.5, tax-6, tba-5, tbc-16, tbc-8, tom-1, tpa-1, trk-1, trp-1, trp-2, twk-2, tyra-3, ubc-17, ubc-21,
unc-1, unc-10, unc-103, unc-104, unc-13, unc-17, unc-18, unc-2, unc-31, unc-36, unc-41, unc-64, unc-7, unc-77, unc-79, unc-80, unc-9, VM106R.1, W05H12.1, xbx-5, Y47A7.2, Y54G2A.26, ZC581.9, zig-5, ZK265.7
